# CAGGCUC

Organism: Homo sapiens
Source: miEAA, miRBase Seed family mature

microRNAs (3):
- hsa-miR-3155a
- hsa-miR-3155b
- hsa-miR-484
